Organism: Mus musculus
Source: CellMarker 2.0
Tissue: Undefined
Condition: normal

Marker genes (10):
- Terf1 (telomeric repeat binding factor 1): experiment (PMID 23735977)
- Nectin2 (nectin cell adhesion molecule 2): experiment (PMID 22493178)
- Claudin-6: experiment (PMID 22565286)
- Pecam1 (platelet/endothelial cell adhesion molecule 1): experiment (PMID 22493178)
- Gpc3 (glypican 3): experiment (PMID 22493178)
- Cdh11 (cadherin 11): experiment (PMID 22493178)
- Prss50 (serine protease 50): experiment (PMID 22493178)
- Itga6 (integrin alpha 6): experiment (PMID 22493178)
- Epcam (epithelial cell adhesion molecule): reported as CD326; experiment (PMID 22493178)
- Efna2 (ephrin A2): experiment (PMID 22493178)

Cell type: Pluripotent stem cell, Undefined
Cell Ontology: CL:0002248
Papers: A cell surfaceome map for immunophenotyping and sorting pluripotent stem cells. Molecular & cellular proteomics : MCP 2012 (PMID 22493178) | Claudin 6: a novel surface marker for characterizing mouse pluripotent stem cells. Cell research 2012 (PMID 22565286) | TRF1 is a stem cell marker and is essential for the generation of induced pluripotent stem cells. Nature communications 2013 (PMID 23735977)
